# cytotoxic T cell, placenta full term

Organism: Homo sapiens
Source: Human Reference Atlas ASCT+B tables
Organ: placenta full term
References: doi:10.4049/jimmunol.146.6.1783; doi:10.1182/blood.V86.9.3479.bloodjournal8693479

Gene markers (2):
- CD28 (CD28 molecule)
- CD8A (CD8 subunit alpha)

Located in: endometrial stroma
